ABNORMALITY OF THE EYE
Homo sapiens, Enrichr library ClinVar 2025

Set type: genes associated with a disease
Resource: https://www.ncbi.nlm.nih.gov/clinvar/

Genes (18):
- ABCA4 (ATP binding cassette subfamily A member 4)
- ABCC6 (ATP binding cassette subfamily C member 6)
- BBS9 (Bardet-Biedl syndrome 9)
- CACNA1F (calcium voltage-gated channel subunit alpha1 F)
- CNGA3 (cyclic nucleotide gated channel subunit alpha 3)
- CNGB3 (cyclic nucleotide gated channel subunit beta 3)
- CRB1 (crumbs cell polarity complex component 1)
- EYS (EGF-like photoreceptor maintenance factor)
- FYCO1 (FYVE and coiled-coil domain autophagy adaptor 1)
- LOC102724652 (crystallin alpha A2)
- RD3 (RD3 regulator of GUCY2D)
- RDH12 (retinol dehydrogenase 12)
- RLBP1 (retinaldehyde binding protein 1)
- RPE65 (retinoid isomerohydrolase RPE65)
- RPGRIP1 (RPGR interacting protein 1)
- TULP1 (TUB like protein 1)
- TYR (tyrosinase)
- VPS13B (vacuolar protein sorting 13 homolog B)
